Organism: Homo sapiens
Source: Enrichr library DisGeNET
Set type: genes associated with a disease
Resource: https://www.disgenet.org

Genes (19):
- ABCB11 (ATP binding cassette subfamily B member 11)
- ABCC11 (ATP binding cassette subfamily C member 11)
- ABCC8 (ATP binding cassette subfamily C member 8)
- ALDH1A2 (aldehyde dehydrogenase 1 family member A2)
- BCO1 (beta-carotene oxygenase 1)
- BCO2 (beta-carotene oxygenase 2)
- BMP4 (bone morphogenetic protein 4)
- CRP (C-reactive protein)
- CYP26A1 (cytochrome P450 family 26 subfamily A member 1)
- FOXP3 (forkhead box P3)
- G6PD (glucose-6-phosphate dehydrogenase)
- LRAT (lecithin retinol acyltransferase)
- LYZ (lysozyme)
- PARP1 (poly(ADP-ribose) polymerase 1)
- PVALB (parvalbumin)
- RBP4 (retinol binding protein 4)
- S100A8 (S100 calcium binding protein A8)
- TGM1 (transglutaminase 1)
- TNFRSF17 (TNF receptor superfamily member 17)

Gene set: Vitamin A Deficiency
